GO term: box C/D sno(s)RNA 3'-end processing
Species: Mus musculus
Database: Gene Ontology annotations
Description: Any process involved in forming the mature 3' end of a box C/D RNA molecule.
Identifier: GO:0000494
Synonyms: box C/D RNA 3' end processing
Parent terms: is a sno(s)RNA 3'-end processing; is a box C/D sno(s)RNA processing
Aspect: biological process
Evidence codes: IBA biological aspect of ancestor; IEA electronic annotation; IMP mutant phenotype; ISO sequence orthology

Genes annotated directly (3):
- Fbl (fibrillarin): involved in, IBA
- Fbll1 (fibrillarin-like 1): involved in, IBA
- Larp7 (La ribonucleoprotein 7, transcriptional regulator): involved in, IMP PMID:32017896; IEA; ISO
